Craterostigma plantagineum: curated Gene Ontology annotations
Source: UniProt-GOA
Evidence codes: EXP inferred from experiment; IDA direct assay; IPI physical interaction

lipid binding (molecular function, GO:0008289)
- CDet11-24 (CDet11-24 protein): enables, IPI with ChEBI:89530 PMID:22791833

protein folding chaperone (molecular function, GO:0044183)
- CDet11-24: enables, IDA PMID:22791833

small molecule binding (molecular function, GO:0036094)
- CDet11-24: enables, EXP PMID:22791833

cellular response to desiccation (biological process, GO:0071465)
- P22239 (Desiccation-related protein PCC6-19): involved in, IDA PMID:16667902
- P22241 (Desiccation-related protein PCC27-45): involved in, IDA PMID:16667902
- P23283 (Desiccation-related protein PCC3-06): involved in, IDA PMID:16667902
- P22238 (Desiccation-related protein PCC27-04): involved in, IDA PMID:16667902
- P22242 (Desiccation-related protein PCC13-62): involved in, IDA PMID:16667902

cellular response to salt (biological process, GO:1902075)
- P22239: involved in, IDA PMID:16667902
- P22241: involved in, IDA PMID:16667902
- P23283: involved in, IDA PMID:16667902
- P22238: involved in, IDA PMID:16667902
- P22242: involved in, IDA PMID:16667902

response to wounding (biological process, GO:0009611)
- P22239: involved in, IDA PMID:16667902
- P23283: involved in, IDA PMID:16667902
- P22238: involved in, IDA PMID:16667902
